Organism: Homo sapiens
Source: Harmonizome dataset GO Biological Process Annotations 2023
Set type: biological process
Association: gene-biological process associations from curated gene annotations
Measurement: association by literature curation

Genes (28):
ABCB10, ALAS1, ALAS2, ANXA2, APP, ATP6AP1, CEBPB, DMTN, EVI2B, FLNA, FOXP1, GATA1, GP1BA, GP1BB, GP5, GP9, KIT, LYAR, MED1, MPIG6B, MYB, NCKAP1L, NRROS, SH2B3, SRC,
THPO, TLR2, ZNF385A

Gene set: myeloid cell development
The process whose specific outcome is the progression of a myeloid cell over time, from its formation to the mature structure. (Gene Ontology, GO_0061515)
Link: http://amigo.geneontology.org/amigo/term/GO_0061515
